# tRNA 5'-leader removal

Organism: Nakaseomyces glabratus CBS 138
Source: Gene Ontology annotations
Aspect: biological process
Evidence codes: IDA direct assay; IEA electronic annotation; ISO sequence orthology

Generation of the mature 5'-end of the tRNA, usually via an endonucleolytic cleavage by RNase P.

Genes annotated directly (1):
- RPR1: acts upstream of or within, IDA PMID:1705011; ISO PMID:12527359

Genes annotated directly: acts upstream of or within, IEA (5):
- CAGL0K05049g
- CAGL0M06039g
- CAGL0M11836g
- CAGL0I09152g
- CAGL0H07975g

Identifier: GO:0001682
Synonyms: tRNA 5' leader removal
Parent terms: is a tRNA 5'-end processing
